Organism: Homo sapiens
Source: Probes & Drugs

Targets (4):
- PIK3CA (phosphatidylinositol-4,5-bisphosphate 3-kinase catalytic subunit alpha): biochemical pActivity 5.69; cellular pActivity 5.19
- PIK3CB (phosphatidylinositol-4,5-bisphosphate 3-kinase catalytic subunit beta): biochemical pActivity 5.38; cellular pActivity 5.17
- PIK3CD (phosphatidylinositol-4,5-bisphosphate 3-kinase catalytic subunit delta): biochemical pActivity 7.82; cellular pActivity 6.84
- PIK3CG (phosphatidylinositol-4,5-bisphosphate 3-kinase catalytic subunit gamma): biochemical pActivity 5.18

Compound: PD129528
